Organism: Gallus gallus
Source: miRDB v6.0
Method: targets predicted by MirTarget, scored from 50 to 100; a score above 80 is most likely real

Predicted targets, score 80 to 90 (80):
- PUM2 (pumilio RNA binding family member 2)
- PRELID3B (PRELI domain containing 3B)
- TFCP2L1 (transcription factor CP2 like 1)
- SPTAN1 (spectrin alpha, non-erythrocytic 1)
- FOXN3 (forkhead box N3)
- ZBTB44 (zinc finger and BTB domain containing 44)
- SMAD6 (SMAD family member 6)
- SLC9A7 (solute carrier family 9 member A7)
- PDZD8 (PDZ domain containing 8)
- HOXA5 (homeobox A5)
- TTYH1 (tweety family member 1)
- BMPR1A (bone morphogenetic protein receptor type 1A)
- UBL3 (ubiquitin like 3)
- CACNA1D (calcium voltage-gated channel subunit alpha1 D)
- EDEM3 (ER degradation enhancing alpha-mannosidase like protein 3)
- SMC2 (structural maintenance of chromosomes 2)
- SCD (stearoyl-CoA desaturase)
- NTRK2 (neurotrophic receptor tyrosine kinase 2)
- COLEC11 (collectin subfamily member 11)
- ATF7IP (activating transcription factor 7 interacting protein)
- LTN1 (listerin E3 ubiquitin protein ligase 1)
- NAV3 (neuron navigator 3)
- PPP4R4 (protein phosphatase 4 regulatory subunit 4)
- ZDHHC21 (zinc finger DHHC-type containing 21)
- RAPGEF2 (Rap guanine nucleotide exchange factor 2)
- AGR2 (anterior gradient 2, protein disulphide isomerase family member)
- ACTL6A (actin like 6A)
- ARMC2 (armadillo repeat containing 2)
- PEDS1 (plasmanylethanolamine desaturase 1)
- P4HB (prolyl 4-hydroxylase subunit beta)
- FYB1 (FYN binding protein 1)
- UBE2D3 (ubiquitin conjugating enzyme E2 D3)
- SON (SON DNA binding protein)
- ATP6V1E1 (ATPase H+ transporting V1 subunit E1)
- SPIN1L (spindlin 1 like)
- SEPTIN2L (septin 2 like)
- OTOP3 (otopetrin 3)
- LIMK1 (LIM domain kinase 1)
- AP2A2 (adaptor related protein complex 2 alpha 2 subunit)
- TRIM36 (tripartite motif containing 36)
- PNISR (PNN interacting serine and arginine rich protein)
- IGF2BP3 (insulin like growth factor 2 mRNA binding protein 3)
- SET (SET nuclear proto-oncogene)
- SRPX (sushi repeat containing protein X)
- FAM20C (FAM20C golgi associated secretory pathway kinase)
- PRUNE2 (prune homolog 2)
- GNAZ (G protein subunit alpha z)
- APBA2 (amyloid beta precursor protein binding family A member 2)
- MSANTD2 (Myb/SANT DNA binding domain containing 2)
- FAM168B (family with sequence similarity 168 member B)
- DDX17 (DEAD-box helicase 17)
- MIER3 (MIER family member 3)
- OMP (olfactory marker protein)
- NOL4 (nucleolar protein 4)
- SLIT3 (slit guidance ligand 3)
- CCSER1 (coiled-coil serine rich protein 1)
- MCM6 (minichromosome maintenance complex component 6)
- ISPD (isoprenoid synthase domain containing)
- SUZ12 (SUZ12 polycomb repressive complex 2 subunit)
- MAP1LC3C (microtubule associated protein 1 light chain 3 gamma)
- LANCL3 (LanC like 3)
- EIF5B (eukaryotic translation initiation factor 5B)
- GNG4 (G protein subunit gamma 4)
- NKX6-2 (NK6 homeobox 2)
- CSMD3 (CUB and Sushi multiple domains 3)
- GALNT13 (polypeptide N-acetylgalactosaminyltransferase 13)
- RHBDD2 (rhomboid domain containing 2)
- ANKRD40 (ankyrin repeat domain 40)
- TRIM67 (tripartite motif containing 67)
- ARFGEF1 (ADP ribosylation factor guanine nucleotide exchange factor 1)
- RBM11 (RNA binding motif protein 11)
- CD83 (CD83 molecule)
- VSTM2A (V-set and transmembrane domain containing 2A)
- TMED7 (transmembrane p24 trafficking protein 7)
- BEND6 (BEN domain containing 6)
- ASMTL (acetylserotonin O-methyltransferase like)
- RABGGTB (Rab geranylgeranyltransferase beta subunit)
- DCLK1 (doublecortin like kinase 1)
- SLC15A4 (solute carrier family 15 member 4)
- PDP2 (pyruvate dehyrogenase phosphatase catalytic subunit 2)

Predicted targets, score 90 to 100 (42):
RAP2B SKP1 SLC25A4 NHLRC1 NALCN SLC2A13 TNFAIP8L3 MED13 TCF7L2 ARID1B BRD1 PDPK1 GSL STEEP1 MAPK8IP3 ABHD2 MMRN2 MSL2 CLDN19 TMC7 B4GALT6 GCLM PLS3 FOXF2 IVNS1ABP
UBE2E3 TMEFF1 CERT1 FAM91A1 MAPKAPK3 GPATCH1 ZCCHC10 NRIP1 USP3 XKR4 DLL1 HS6ST3 KIAA1328 NAMPTP1 ZFAND5 CXCL12 TRAPPC3L

Transcript models since retired from RefSeq, score 80 or more (83):
XM_015277634, XM_015280265, XM_015287741, XM_015284965, XM_015296705, XM_015277334, XM_015277301, XM_015286513, XM_004947065, XM_004947064, XM_015289564, XM_015280105, XM_015275439, XM_015280267, XM_004947062, XM_415769, XM_424470, XM_015296702, XM_015286616, XM_015278650, XM_015284966, XM_015296703, XM_015288555, XM_015277342, XM_015287740,
XM_015284844, XM_015298054, XM_015298735, XM_015277636, XM_015283933, XM_015280305, XM_015284967, XM_015280251, XM_015288349, XM_015293586, XM_015288548, XM_015280450, XM_004949879, XM_004947066, XM_015296708, XM_015288556, XM_015287742, XM_004935459, XM_015277567, XM_004947068, XM_015288987, XM_015288554, XM_015298051, XM_015298743, XM_015278953,
XM_015284946, XM_015280252, XM_015284971, XM_015288348, XM_015296714, XM_015292497, XM_015280266, XM_015280302, XM_015281046, XM_015280303, XM_015286613, XM_004945034, XM_015300449, XM_015277635, XM_015280831, XM_015280830, XM_015277337, XM_015293582, XM_015286614, XM_015280834, XM_003640519, XM_015284964, XM_015284959, XM_015287743, XM_015280833,
XM_015277341, XM_015280301, XM_015280304, XM_004947063, XM_015279932, XM_015296712, XM_015280829, XM_015298053

microRNA: gga-miR-499-3p
